Relations of Homo sapiens CLDND2 in curated interaction databases, through Pathway Commons

CLDND2 interacts with ANKRD13C (IntAct/BioGRID) [PMID 32296183]; AQP6 (IntAct/BioGRID) [PMID 32296183]; BLCAP (IntAct/BioGRID) [PMID 32296183]; CPLX4 (IntAct/BioGRID) [PMID 32296183]; CREB3 (BioGRID) [PMID 21516116]; EBP (IntAct/BioGRID) [PMID 32296183]; ELOVL4 (IntAct/BioGRID) [PMID 32296183]; ERGIC3 (IntAct/BioGRID) [PMID 32296183]; FAM209A (IntAct/BioGRID) [PMID 32296183]; FAM210B (IntAct/BioGRID) [PMID 32296183]; FFAR2 (IntAct/BioGRID) [PMID 32296183]; GOLM1 (IntAct/BioGRID) [PMID 32296183]; GOLT1A (IntAct/BioGRID) [PMID 32296183]; GPR152 (IntAct/BioGRID) [PMID 32296183]; GPR37L1 (IntAct/BioGRID) [PMID 32296183]; HSD17B13 (IntAct/BioGRID) [PMID 32296183]; LHFPL5 (IntAct/BioGRID) [PMID 32296183]; LMNA (BioGRID) [PMID 24623722]; MTIF3 (IntAct/BioGRID) [PMID 32296183]; MUC1 (IntAct/BioGRID) [PMID 32296183]; REEP4 (IntAct/BioGRID) [PMID 32296183]; RELL2 (IntAct/BioGRID) [PMID 32296183]; SAR1A (IntAct/BioGRID) [PMID 32296183]; SLC10A6 (IntAct/BioGRID) [PMID 32296183]; TMEM14B (IntAct/BioGRID) [PMID 32296183].
CLDND2 interacts with TMEM31 (BioGRID) [PMID 32296183]; TMEM80 (IntAct/BioGRID) [PMID 32296183]; TMPPE (IntAct/BioGRID) [PMID 32296183].